GO term: phenol-containing compound metabolic process
Species: Canis lupus familiaris
Database: Gene Ontology annotations
Description: The chemical reactions and pathways involving a phenol, any compound containing one or more hydroxyl groups directly attached to an aromatic carbon ring.
Identifier: GO:0018958
Synonyms: carbolic acid metabolic process; carbolic acid metabolism; hydroxybenzene metabolic process; hydroxybenzene metabolism; phenol-containing compound metabolism
Parent terms: is a metabolic process
Child terms with annotated genes: melanin metabolic process (8); catechol-containing compound metabolic process (13); 4-nitrophenol metabolic process (1); phenol-containing compound catabolic process (9); thyroid hormone metabolic process (15); serotonin metabolic process (7); phenol-containing compound biosynthetic process (17); octopamine metabolic process (3)
Aspect: biological process
Evidence codes: IEA electronic annotation

Genes annotated directly (1):
- SULT1B1 (sulfotransferase family 1B member 1): involved in, IEA

Further genes annotated to more specific terms (41):
ALDH9A1, ASIP, CGA, CITED1, COMT, CPQ, CRYM, CTSK, CYP2E1, DAO, DBH, DCT, DDC, DIO1, DIO2, DUOX1, DUOX2, EDNRA, FAH, HTR1A, IYD, MAOA, MC1R, MOXD1, MOXD2,
OCA2, RNF180, SLC1A1, SLC26A7, SLC45A2, SLC5A5, SULT1A1, TG, TGFB2, TH, TOMT, TPH1, TPH2, TPO, TYR, TYRP1
